Compound: GSK994854A
Species: Homo sapiens
Database: Probes & Drugs

Targets (23):
- ALK (ALK receptor tyrosine kinase): biochemical pActivity 9.0
- CLK1 (CDC like kinase 1): inhibitor; biochemical pActivity 6.41
- CLK4 (CDC like kinase 4): inhibitor; biochemical pActivity 6.1
- CSNK1D (casein kinase 1 delta): inhibitor; biochemical pActivity 5.7
- CSNK1E (casein kinase 1 epsilon): inhibitor; biochemical pActivity 5.64
- CSNK1G1 (casein kinase 1 gamma 1): inhibitor; biochemical pActivity 5.73
- CSNK2A1 (casein kinase 2 alpha 1): inhibitor; biochemical pActivity 5.71
- CSNK2A3 (casein kinase 2 alpha 3): inhibitor; biochemical pActivity 5.71
- DYRK1A (dual specificity tyrosine phosphorylation regulated kinase 1A): inhibitor; biochemical pActivity 5.76
- EIF2AK1 (eukaryotic translation initiation factor 2 alpha kinase 1): inhibitor; biochemical pActivity 6.08
- GAK (cyclin G associated kinase): inhibitor; biochemical pActivity 6.44
- IGF1R (insulin like growth factor 1 receptor): cellular pActivity 8.3
- INSR (insulin receptor): biochemical pActivity 8.2
- MAPK10 (mitogen-activated protein kinase 10): inhibitor; biochemical pActivity 6.27
- MAPK8 (mitogen-activated protein kinase 8): inhibitor; biochemical pActivity 7.03
- MAPK9 (mitogen-activated protein kinase 9): inhibitor; biochemical pActivity 6.44
- NUAK1 (NUAK family kinase 1): inhibitor; biochemical pActivity 5.9
- PIP4K2C (phosphatidylinositol-5-phosphate 4-kinase type 2 gamma): inhibitor; biochemical pActivity 5.82
- PTK2 (protein tyrosine kinase 2): inhibitor; biochemical pActivity 6.0
- PTK2B (protein tyrosine kinase 2 beta): inhibitor; biochemical pActivity 5.99
- RPS6KA1 (ribosomal protein S6 kinase A1): inhibitor; biochemical pActivity 5.89
- TNK1 (tyrosine kinase non receptor 1): inhibitor; biochemical pActivity 6.6
- TTK (TTK protein kinase): inhibitor; biochemical pActivity 6.4
